Organism: Mus musculus
Source: Enrichr library ChEA 2022
Set type: target genes near binding peaks of a transcription factor in ChIP experiments
Resource: https://maayanlab.cloud/chea3/

Genes (17):
- Crls1 (cardiolipin synthase 1)
- Ctnnbl1 (catenin, beta like 1)
- Eed (embryonic ectoderm development)
- Fyn (Fyn proto-oncogene, Src family tyrosine kinase)
- Gabra5 (gamma-aminobutyric acid type A receptor subunit alpha 5)
- Hax1 (HCLS1 associated X-1)
- Dld (dihydrolipoamide dehydrogenase)
- Ncoa5 (nuclear receptor coactivator 5)
- Ndufs5 (NADH:ubiquinone oxidoreductase core subunit S5)
- Neurl4 (neuralized E3 ubiquitin protein ligase 4)
- Nsun5 (NOL1/NOP2/Sun domain family, member 5)
- Otx2 (orthodenticle homeobox 2)
- Phkb (phosphorylase kinase beta)
- Tmem125 (transmembrane protein 125)
- Tsen2 (tRNA splicing endonuclease subunit 2)
- Tube1 (tubulin, epsilon 1)
- Ugt1a1 (UDP glucuronosyltransferase 1 family, polypeptide A1)

Set: E4F1 26484288 ChIP-Seq MOUSE EMBRYONIC FIBROBLAST Mouse
Study: PMID:26484288
